# butenafine

Organism: Homo sapiens
Source: DrugCentral

Targets (6):
- ACHE (acetylcholinesterase (Yt blood group)): pIC50 5.161; enzyme
- ADRA2A (adrenoceptor alpha 2A): pKi 5.864; gpcr
- CYP2D6 (cytochrome P450 family 2 subfamily D member 6 (gene/pseudogene)): pIC50 6.523; enzyme
- SIGMAR1 (sigma receptor chaperone 1): pKi 5.779; membrane receptor
- SLC6A2 (solute carrier family 6 member 2): pKi 5.411; transporter
- SLC6A4 (solute carrier family 6 member 4): pKi 6.125; transporter
